Organism: Homo sapiens
Source: Enrichr library lncHUB lncRNA Co-Expression
Set type: genes whose expression correlates most with the named gene across public RNA-seq samples
Resource: https://amp.pharm.mssm.edu/lnchub/

Genes (100):
- ZNF154 (zinc finger protein 154)
- PLP1 (proteolipid protein 1)
- STAT5A (signal transducer and activator of transcription 5A)
- MAP6D1 (MAP6 domain containing 1)
- ABCA2 (ATP binding cassette subfamily A member 2)
- DET1 (DET1 partner of COP1 E3 ubiquitin ligase)
- FAM78A (family with sequence similarity 78 member A)
- CNDP1 (carnosine dipeptidase 1)
- NLRC3 (NLR family CARD domain containing 3)
- SOX14 (SRY-box transcription factor 14)
- TLR10 (toll like receptor 10)
- TMEM235 (transmembrane protein 235)
- FOXN1 (forkhead box N1)
- MYOG (myogenin)
- LMF1 (lipase maturation factor 1)
- PAQR6 (progestin and adipoQ receptor family member 6)
- ANKRD44 (ankyrin repeat domain 44)
- CNTNAP4 (contactin associated protein family member 4)
- EVI2A (ecotropic viral integration site 2A)
- HAPLN2 (hyaluronan and proteoglycan link protein 2)
- IL17REL (interleukin 17 receptor E like)
- ERMN (ermin)
- MVB12B (multivesicular body subunit 12B)
- SOCS1 (suppressor of cytokine signaling 1)
- CNP (2',3'-cyclic nucleotide 3' phosphodiesterase)
- CSF2RB (colony stimulating factor 2 receptor subunit beta)
- MAG (myelin associated glycoprotein)
- TP53TG5 (TP53 target 5)
- KRT38 (keratin 38)
- FAM53B (family with sequence similarity 53 member B)
- RCSD1 (RCSD domain containing 1)
- RELB (RELB proto-oncogene, NF-kB subunit)
- IZUMO1R (IZUMO1 receptor, JUNO)
- IKZF1 (IKAROS family zinc finger 1)
- LMTK1 (lemur tail kinase 1)
- FNBP1 (formin binding protein 1)
- CARF (calcium responsive transcription factor)
- MBP (myelin basic protein)
- XCR1 (X-C motif chemokine receptor 1)
- TMC8 (transmembrane channel like 8)
- MOG (myelin oligodendrocyte glycoprotein)
- CHADL (chondroadherin like)
- ICAM2 (intercellular adhesion molecule 2)
- TYK2 (tyrosine kinase 2)
- IL2RG (interleukin 2 receptor subunit gamma)
- TERT (telomerase reverse transcriptase)
- OPALIN (oligodendrocytic myelin paranodal and inner loop protein)
- ADARB2 (adenosine deaminase RNA specific B2 (inactive))
- NUTM2A (NUT family member 2A)
- MOBP (myelin associated oligodendrocyte basic protein)
- CD8B2 (CD8B family member 2)
- PIKFYVE (phosphoinositide kinase, FYVE-type zinc finger containing)
- HMBOX1 (homeobox containing 1)
- ICAM4 (intercellular adhesion molecule 4 (Landsteiner-Wiener blood group))
- PITX3 (paired like homeodomain 3)
- ZNF573 (zinc finger protein 573)
- AIRE (autoimmune regulator)
- CHRND (cholinergic receptor nicotinic delta subunit)
- GPR62 (G protein-coupled receptor 62)
- NUTM2B (NUT family member 2B)
- CCDC28B (coiled-coil domain containing 28B)
- HERC1 (HECT and RLD domain containing E3 ubiquitin protein ligase family member 1)
- PRR18 (proline rich 18)
- SEC31B (SEC31 homolog B, COPII component)
- CARNS1 (carnosine synthase 1)
- SPIB (Spi-B transcription factor)
- FAM184B (family with sequence similarity 184 member B)
- ELMO1 (engulfment and cell motility 1)
- CELF2 (CUGBP Elav-like family member 2)
- ZNF671 (zinc finger protein 671)
- ACTC1 (actin alpha cardiac muscle 1)
- USP20 (ubiquitin specific peptidase 20)
- ZNF708 (zinc finger protein 708)
- CNTN2 (contactin 2)
- CDH15 (cadherin 15)
- IL1R2 (interleukin 1 receptor type 2)
- KREMEN2 (kringle containing transmembrane protein 2)
- SYS1-DBNDD2 (SYS1-DBNDD2 readthrough (NMD candidate))
- ZEB2 (zinc finger E-box binding homeobox 2)
- FEZF2 (FEZ family zinc finger 2)
- TSSK4 (testis specific serine kinase 4)
- ARK2C (arkadia (RNF111) C-terminal like ring finger ubiquitin ligase 2C)
- DOCK10 (dedicator of cytokinesis 10)
- SLC5A11 (solute carrier family 5 member 11)
- SEC14L5 (SEC14 like lipid binding 5)
- ICOSLG (inducible T cell costimulator ligand)
- PRR29 (proline rich 29)
- TRAF2 (TNF receptor associated factor 2)
- SEMA4D (semaphorin 4D)
- SEPTIN4 (septin 4)
- PAX1 (paired box 1)
- IBA57 (iron-sulfur cluster assembly factor IBA57)
- DBNDD2 (dysbindin domain containing 2)
- ZNF536 (zinc finger protein 536)
- PIP4K2A (phosphatidylinositol-5-phosphate 4-kinase type 2 alpha)
- MTURN (maturin, neural progenitor differentiation regulator homolog)
- KEL (Kell metallo-endopeptidase (Kell blood group))
- TTYH2 (tweety family member 2)
- TMEM144 (transmembrane protein 144)
- JAM3 (junctional adhesion molecule 3)

Gene set: LMF1-AS1
